Organism: Homo sapiens
Source: miEAA, miRPathDB GO Biological process mature

microRNAs (1):
- hsa-miR-24-3p

microRNA set: tRNA wobble uridine modification
